Organism: Mus musculus
Source: Enrichr library MGI Mammalian Phenotype 2017
Set type: genes associated with a phenotype

Genes (16):
Apc, Chrd, Dkk1, Flvcr1, Foxh1, Gjb2, Gldc, Gpc3, Hat1, Hhat, Lpar4, Ndst1, Pgap1, Smad2, Twsg1, Zic5

Set: MP:0000087 absent mandible
